intracranial aneurysm
Homo sapiens, Harmonizome dataset GAD Gene-Disease Associations

Set type: disease
Association: gene-disease associations curated from genetic association studies
Measurement: genetic association by data aggregation from genome-wide association and other genetic association studies

Genes (34):
BET1L CDKN2B-AS1 JDP2 COL4A1 VCAN NQO1 IQSEC1 KLK1 STARD13 ACE CBS MTR CDKN2B CNNM2 COL3A1 PLCL1 CDKN2A COL1A2 MTHFR RFC1 TNF ARHGEF11 SOX17 HSPG2 BOLL
AGMO GSTO1 ENG IL6 TCN2 EDNRA DHFR FBN2 ALDH2
